GO term: amino acid metabolic process
Species: Danio rerio
Database: Gene Ontology annotations
Description: The chemical reactions and pathways involving amino acids, carboxylic acids containing one or more amino groups.
Identifier: GO:0006520
Synonyms: cellular amino acid metabolic process; cellular amino acid metabolism
Parent terms: is a primary metabolic process
Child terms with annotated genes: arginine metabolic process (6); aspartate metabolic process (3); glutamate metabolic process (4); amino acid biosynthetic process (23); amino acid catabolic process (44); aromatic amino acid metabolic process (14); branched-chain amino acid metabolic process (5); carnosine metabolic process (1); amino acid activation (33); proteinogenic amino acid metabolic process (73); non-proteinogenic amino acid metabolic process (19)
Aspect: biological process
Evidence codes: IEA electronic annotation; IMP mutant phenotype; ISS sequence or structural similarity

Genes annotated directly (3):
- slc38a9 (solute carrier family 38 member 9): acts upstream of or within, IMP PMID:35457018
- pm20d1.1 (peptidase M20 domain containing 1, tandem duplicate 1): involved in, ISS
- pm20d1.2 (peptidase M20 domain containing 1, tandem duplicate 2): involved in, ISS

Genes annotated directly: involved in, IEA (10):
- acy1 (aminoacylase 1)
- aspg (asparaginase homolog (S. cerevisiae))
- cad (carbamoyl-phosphate synthetase 2, aspartate transcarbamylase, and dihydroorotase)
- gldc (glycine decarboxylase)
- got1l1 (glutamic-oxaloacetic transaminase 1 like 1)
- got2a (glutamic-oxaloacetic transaminase 2a, mitochondrial)
- hdc (histidine decarboxylase)
- otc (ornithine transcarbamylase)
- srr (serine racemase)
- tat (tyrosine aminotransferase)

Further genes annotated to more specific terms (111):
aars1, aars2, aarsd1, aasdh, aass, abat, adi1, afmid, ahcy, aldh18a1, aldh4a1, aldh5a1, aldh7a1, amdhd1, apip, arg1, asns, asrgl1, ass1, bcat2, carnmt1, cars1, cars2, cbsb, cdo1,
cps1, cth, cthl, ctps1b, dalrd3, dars2, ddo, dglucy, dpydb, ears2, enoph1, enosf1, eprs1, fah, farsa, gad1a, gad2, gad3, gars1, gatc, gcat, gfpt1, gls2a, gls2b, glsa,
glsb, glsl, glulc, gmps, gpt, gpt2, gtpbp3, haao, hal, hars, hibch, hmgcll1, hpda, iars1, iars2, kmo, kynu, lars1b, mars1, mars2, mri1, mtap, mthfr, mtrr, nags,
nars1, nos1, oat, pfas, phgdh, pipox, pnpo, prodh2, prodha, prodhb, pycr1a, pycr1b, pycr3, qars1, qrsl1, sars1, sars2, sdsl, sephs1, sephs3, si:ch211-198n5.11, si:ch211-217a12.1, si:ch211-256m1.8, si:dkey-103j14.5, slc25a44a,
tars2, tars3, tdo2a, tdo2b, th2, tph2, vars1, wars1, wars2, yars1, yars2
